# axon (GO:0030424)

Organism: Caenorhabditis elegans
Source: WormEnrichr library GO Cellular Component 2018
Set type: genes annotated to a Gene Ontology cellular component

Genes (130):
aak-2, abi-1, akt-1, asna-1, bra-1, cam-1, casy-1, cat-2, cccp-1, cdk-5, cho-1, cil-7, cpx-1, cyy-1, daf-18, daf-2, dgk-1, dkf-1, dyc-1, dyf-3, dyf-5, dyn-1, eat-20, ebax-1, efn-4,
egl-21, egl-3, egl-30, egl-36, egl-47, ehs-1, fmi-1, gar-2, glo-4, gpa-13, gpa-2, gpa-3, gpa-5, gpa-6, gur-3, hen-1, hop-1, hot-1, hot-2, hot-3, hot-4, hot-5, hot-8, hot-9, hyl-1,
inpp-5K, jkk-1, jnk-1, kin-10, kin-3, klp-4, klp-6, let-92, lite-1, mau-2, mec-12, mig-13, mpz-1, nlg-1, npr-1, nsy-4, odr-2, osm-10, pak-1, pcm-1, pct-1, pdk-1, pin-2, pkd-2, ppk-3,
ptl-1, qui-1, rab-10, rac-2, rack-1, rhgf-2, rig-3, rig-6, rpm-1, rund-1, sad-1, sax-1, seb-3, sel-10, sel-12, shw-1, shw-3, slo-2, snb-1, sphk-1, sru-38, supr-1, syd-2, syg-1, tax-6,
tba-1, tdc-1, tiam-1, trx-1, tsp-17, unc-1, unc-10, unc-104, unc-108, unc-119, unc-16, unc-18, unc-25, unc-31, unc-4, unc-51, unc-6, unc-64, unc-69, unc-73, unc-76, unc-77, unc-79, unc-80, vab-1,
vab-2, vem-1, W03A5.1, wdr-23, wrk-1
